# GUAAACA

Organism: Sus scrofa
Source: miEAA, miRBase Seed family mature

microRNAs (5):
ssc-miR-30a-5p, ssc-miR-30b-5p, ssc-miR-30c-5p, ssc-miR-30d, ssc-miR-30e-5p
